Organism: Homo sapiens
Source: Harmonizome dataset GO Biological Process Annotations 2023
Set type: biological process
Association: gene-biological process associations from curated gene annotations
Measurement: association by literature curation

Genes (7):
TRIT1, ELAC2, HSD17B10, METTL8, TRNT1, TRMT10C, PRORP

Set: mitochondrial tRNA processing
Link: http://amigo.geneontology.org/amigo/term/GO_0090646
